Organism: Homo sapiens
Source: Gene Ontology annotations
Aspect: biological process
Evidence codes: IEA electronic annotation; ISS sequence or structural similarity

Genes annotated directly (2):
- HMGB1 (high mobility group box 1): involved in, IEA
- LAG3 (lymphocyte activating 3): involved in, ISS; IEA

Further genes annotated to more specific terms (1):
- IRF8 (interferon regulatory factor 8)

GO term: plasmacytoid dendritic cell activation
A change in the morphology or behavior of a plasmacytoid dendritic cell resulting from exposure to an activating factor such as a cellular or soluble ligand.
Identifier: GO:0002270
Parent terms: is a leukocyte activation
Child terms with annotated genes: plasmacytoid dendritic cell differentiation (1)
